SLBP
Homo sapiens, miEAA, miRTarBase mature

microRNAs (23):
hsa-miR-1-3p, hsa-miR-105-5p, hsa-miR-106a-3p, hsa-miR-1197, hsa-miR-129-5p, hsa-miR-26b-5p, hsa-miR-3124-3p, hsa-miR-329-3p, hsa-miR-362-3p, hsa-miR-3680-3p, hsa-miR-370-3p, hsa-miR-3942-5p, hsa-miR-450b-5p, hsa-miR-4643, hsa-miR-4703-5p, hsa-miR-4733-5p, hsa-miR-507, hsa-miR-548e-5p, hsa-miR-557, hsa-miR-6893-3p, hsa-miR-7853-5p, hsa-miR-8064, hsa-miR-8485
